Hepatosplenic T-cell lymphoma
Homo sapiens, DisGeNET, all sources

UMLS: C1333984
Class: Neoplastic Process

Score below 0.1, mostly text-mined (13):
DERL2, RHOJ, CD19, CHN2, EZH2, MSX1, TRBV20OR9-2, TNF, TCL1A, TCL1B, AUTS2, PPP1R9A, GLIS2
